Putative hepatic stem cell, Left lobe, Hepatocellular Cancer
Homo sapiens, CellMarker 2.0

Papers: Multi-omics Analysis of Primary Cell Culture Models Reveals Genetic and Epigenetic Basis of Intratumoral Phenotypic Diversity. Genomics, proteomics & bioinformatics 2020 (PMID 32205176)
Tissue: Left lobe
Condition: Hepatocellular Cancer

Marker genes (1):
- NCAM1 (neural cell adhesion molecule 1): reported as CD56; experiment (PMID 32205176)
